microRNA set: GO0012505 endomembrane system
Species: Mus musculus
Database: miEAA, miRWalk GO mature

microRNAs (9):
mmu-mir-100, mmu-miR-149-5p, mmu-miR-15a-5p, mmu-miR-16-5p, mmu-miR-17-5p, mmu-miR-181a-5p, mmu-miR-19b-3p, mmu-miR-26a-5p, mmu-miR-425-5p
